Organism: Macaca mulatta
Source: Gene Ontology annotations
Aspect: molecular function
Evidence codes: IEA electronic annotation

Genes annotated directly (1):
- TRABD (TraB domain containing): enables, IEA

GO term: mitochondrion-mitochondrion outer membrane tether activity
The binding activity of a molecule that brings together two mitochondrion membranes via membrane lipid binding or by interacting with a mitochondrial outer membrane protein, to establish or maintain the localization of the mitochondrion.
Identifier: GO:0160204
Parent terms: is a membrane-membrane adaptor activity
